# Protein kinase, ATP binding site

Organism: Homo sapiens
Source: Harmonizome dataset InterPro Predicted Protein Domain Annotations
Set type: protein domain
Association: protein-protein domain associations by sequence similarity to domain signatures
Measurement: association by computational motif search

Genes (374):
ABL1, ABL2, ACVR1, ACVR1B, ACVR1C, ACVRL1, AKT1, AKT2, AKT3, ALK, ARAF, AURKA, AURKB, AURKC, AXL, BLK, BMPR1A, BMPR1B, BMPR2, BMX, BRAF, BRSK1, BRSK2, BTK, BUB1,
C8orf44-SGK3, CAMK1, CAMK1D, CAMK1G, CAMK2A, CAMK2B, CAMK2D, CAMK2G, CAMK4, CAMKK1, CAMKK2, CDC42BPA, CDC42BPB, CDC42BPG, CDC7, CDK1, CDK10, CDK12, CDK13, CDK14, CDK15, CDK16, CDK17, CDK18, CDK19,
CDK2, CDK20, CDK3, CDK4, CDK5, CDK6, CDK7, CDK8, CDK9, CDKL1, CDKL2, CDKL3, CDKL5, CHEK1, CHUK, CILK1, CIT, CLK1, CLK2, CLK3, CLK4, CSF1R, CSK, CSNK1A1, CSNK1A1L,
CSNK1D, CSNK1G1, CSNK1G2, CSNK1G3, CSNK2A1, CSNK2A2, CSNK2A3, DAPK1, DAPK2, DAPK3, DCLK1, DCLK2, DCLK3, DMPK, DSTYK, DYRK1A, DYRK1B, DYRK2, DYRK3, DYRK4, EGFR, EIF2AK1, EIF2AK2, EIF2AK3, EIF2AK4,
EPHA1, EPHA2, EPHA3, EPHA4, EPHA5, EPHA6, EPHA7, EPHA8, EPHB1, EPHB2, EPHB3, EPHB4, ERBB2, ERBB4, FER, FES, FGFR1, FGFR2, FGFR3, FGFR4, FGR, FLT1, FLT3, FLT4, FPGT-TNNI3K,
FRK, FYN, GRK1, GRK2, GRK3, GRK4, GRK5, GRK6, GRK7, GSK3A, GSK3B, HASPIN, HCK, HIPK1, HIPK2, HIPK3, HIPK4, HUNK, IGF1R, IKBKE, INSR, INSRR, IRAK1, ITK, JAK1,
JAK2, JAK3, KALRN, KDR, KIT, LATS2, LCK, LIMK1, LIMK2, LMTK1, LMTK2, LMTK3, LOC102724428, LRRK2, LTK, LYN, MAK, MAP2K1, MAP2K2, MAP2K3, MAP2K4, MAP2K5, MAP2K6, MAP3K1, MAP3K10,
MAP3K11, MAP3K14, MAP3K15, MAP3K19, MAP3K2, MAP3K21, MAP3K4, MAP3K5, MAP3K6, MAP3K7, MAP3K9, MAP4K1, MAP4K2, MAP4K3, MAP4K4, MAP4K5, MAPK1, MAPK11, MAPK12, MAPK13, MAPK14, MAPK15, MAPK3, MAPK4, MAPK6,
MAPK7, MAPKAPK2, MAPKAPK3, MARK1, MARK2, MARK3, MARK4, MATK, MELK, MERTK, MET, MINK1, MKNK1, MKNK2, MOK, MOS, MST1R, MUSK, MYLK, MYLK2, MYLK3, MYLK4, MYO3A, MYO3B, NEK1,
NEK10, NEK3, NEK4, NEK5, NEK6, NEK7, NEK8, NIM1K, NLK, NRK, NTRK1, NTRK2, NTRK3, NUAK1, NUAK2, OBSCN, OXSR1, PAK1, PAK2, PAK3, PAK4, PAK5, PAK6, PASK, PDGFRA,
PDGFRB, PDIK1L, PDPK1, PHKG1, PHKG2, PIM1, PIM2, PIM3, PKMYT1, PKN1, PKN2, PKN3, PLK1, PLK2, PLK3, PLK4, PNCK, PRKAA1, PRKAA2, PRKACA, PRKACB, PRKACG, PRKCA, PRKCB, PRKCD,
PRKCE, PRKCG, PRKCH, PRKCI, PRKCQ, PRKCZ, PRKD1, PRKD2, PRKD3, PRKG1, PRKG2, PRKX, PSKH1, PSKH2, PTK2, PTK2B, PTK6, RAF1, RET, RIPK3, ROCK1, ROCK2, ROS1, RPS6KA1, RPS6KA2,
RPS6KA3, RPS6KA4, RPS6KA5, RPS6KA6, RPS6KB1, RPS6KB2, SBK2, SBK3, SGK1, SGK2, SIK2, SIK3, SLK, SNRK, SPEG, SRC, SRMS, SRPK1, SRPK2, SRPK3, STK10, STK11, STK17A, STK17B, STK24,
STK25, STK26, STK3, STK32A, STK32B, STK32C, STK33, STK35, STK36, STK38, STK38L, STK39, STK4, SYK, TAOK1, TAOK2, TAOK3, TBK1, TEC, TEK, TESK1, TESK2, TGFBR1, TGFBR2, TIE1,
TLK1, TLK2, TNIK, TNK1, TNK2, TSSK1B, TSSK2, TSSK3, TSSK4, TSSK6, TTBK1, TTBK2, TTK, TXK, TYK2, TYRO3, ULK1, ULK2, ULK3, VRK1, WEE1, WEE2, YES1, ZAP70

Link: https://www.ebi.ac.uk/interpro/entry/IPR017441
